Organism: Homo sapiens
Source: ChIP-Atlas target genes
Method: ChIP-seq peaks within 1 kb of the transcription start site, averaged over public experiments; at most 1,000 genes are listed

Genes ranked by mean peak score (1000):
EIF4A1, EIF5A, SRSF2, HNRNPU, EEF1A1, H3C13, MFSD11, RPL13A, AMD1, SRSF3, XPO1, TUBA1B, ATF4, ZC3H10, RPL41, ENO1, NUFIP2, DDX5, MTRNR2L8, RPL36, SRCAP, LOC730183, SMC4, OAZ1, EIF4G1,
RPL5, HNRNPH1, C19orf48P, RPS19, RPLP0, MBD3, RPS15A, PFN1, ZWILCH, SYNCRIP, RPL4, IFT80, YY1, CKB, EEF2, EIF4A2, RPL27A, DAZAP1, ANP32E, HSPA9, HSP90AB1, MRPS18B, TUBB, RPL23A, H2AX,
WRAP53, TP53, CAPRIN1, PABPC1, NUCLEOLIN, SPEN, RPS8, RPL32, RPL10A, HMGB1, RPL12, LRSAM1, RPS12, LARP1, RPL7A, MED22, HNRNPUL1, PABPC4, ATP5F1B, RPL18A, RPS3A, RPL8, ZBTB37, ZBTB2, ADNP,
RPS11, GAPDH, ANP32B, PTBP1, HNRNPAB, H2BC18, RPS10-NUDT3, RPS10, SLC38A2, HNRNPA1, CBX5, HNRNPA0, DDX19B, AARS1, UBC, RPLP1, NACA, RPS2, RBMX, UBE2M, PTMA, RPL13, PIM3, NPM1, KHSRP,
RCC1, NOP58, CHAF1A, DDX17, SRSF10, RPL19, RACK1, CDC42EP1, SPHK2, RPL18, TOMM20, SF1, PPIA, HMGB2, RPL3, USP1, SLC3A2, RPS15, POLR2J3, ILF2, CSNK1A1, TRAF7, TRA2B, EIF3B, XBP1,
RPL11, PHF23, H2AZ1, E2F3, DDX39B, RPS3, ZNFX1, CNBP, RPLP2, RPL31, EIF1, DEK, SUMO2, RPL10, PRRC2A, SAFB2, SAFB, CKS2, H3C15, H3C14, RPS7, EIF4G2, RPL37A, MAT2A, RABGGTB,
HSPA1L, HSPA1A, RPL35A, DRC9, H3-3B, ATXN2L, FUBP1, DNAJB4, TRMT2A, RANBP1, MATR3, ARF1, BSG, BRD2, PBRM1, GNL3, SETD5, SERBP1, MAZ, PGAM1, SNRPB, PPAN-P2RY11, PPAN, DDX21, G3BP1,
RPS29, PCBP2, PTP4A1, PNN, LMNB2, MIF, HSPA8, DHX15, SRSF7, RMI1, HNRNPK, RPS4X, HNRNPC, RPS27A, RPL15, NKIRAS1, EIF5, CLHC1, MTRNR2L2, CYCS, RNPS1, PCF11, LDHA, RPL35, ARPC5L,
PTGES3, PRC1, KNTC1, HNRNPA2B1, TPT1, RPL26, PRMT1, ARIH1, PPP1CC, HOXA11, ZNF503, CDKN1B, WDR82, CCNL1, PHGDH, LRPPRC, RPS23, ATP6AP1L, SRSF1, PPAT, PAICS, IRF2BP2, AKIRIN2, RPL37, MTA1,
MORF4L2, CYC1, U2AF2, RPS14, HSP90B1, RPL9, LIAS, HSPD1, CTNNB1, BANP, HNRNPM, GTF2A1, UBE2D3, MCL1, TIGD6, RPL39, PA2G4, HMGXB3, ATAD2, H2BC5, H1-4, DDIT4, RPL29, SRSF6, SLC25A3,
STYXL1, RPL24, RPS6, RNF138, LOC100421372, HSPA14, CDNF, RPL27, RCC2, GMPS, TNPO2, LSM14A, CDKN2C, APRT, TAF1D, RPS26, GTF2H3, EIF2B1, COMMD1, CCT4, BKGD, TCERG1, MARCKS, ILF3, IGF2BP1,
C6orf62, YWHAE, SRRM2, RHBDD3, MCM7, H1-10, FUS, EWSR1, AP4M1, RPL22, PRPF19, POGZ, DGCR8, RPL6, MORF4L1, CDT1, VPS52, SNRPD1, RPS18, RBM26, RBBP6, EIF2S2, WEE1, TBL1XR1, HDGF,
NKRF, RPL23, ARHGDIA, PPP4R3A, PPIF, RPL34, KHDC4, BEX3, TRMT10C, CLTC, VMP1, TSACC, SFPQ, RPS16, RPN1, PTRH2, NDUFA11, MRTO4, KPNB1, EMC1, CCT3, TRIM11, NONO, KDM2A, POLR2J,
HSP90AA1, H4C16, TKT, SUPT16H, SEC61A1, RPS21, RBM14-RBM4, RBM14, PSPH, LMNB1, CCT6A, RLIM, PUF60, PTBP2, PRRC2B, HMGA1, TMEM116, TAF15, ERP29, YBX3, RPL17-C18orf32, RPL17, RBM10, NDUFB11, HNRNPUL2,
HNRNPR, H2BC15, H2AC15, CUL3, CFL1, CDC6, CSNK1E, WDR43, TFAP4, RPL36A-HNRNPH2, RPL36A, KDM5C, DDX39A, BTK, SNRNP70, EIF4G3, RPS28, RPL21, NDUFA7, C1QBP, KPNA2, CCNT1, SET, PHB2, LONP1,
CLK1, CDCA7, CATSPERD, ANKHD1-EIF4EBP3, ANKHD1, ZDHHC5, YBX1, SESN2, MTA2, MAPK14, HSPA5, HNRNPA3, WDR45B, SUMF2, SLC1A5, HAPSTR1, ZNF143, TARS1, SUZ12, SLC25A5, RUFY2, LARP4B, DHX9, ACTB, TOB2,
RTL10, GNB1L, DNM2, CANX, ATP6V0C, MYBBP1A, HSPA4, SSB, SLC7A5, ETF1, UBE2C, TPI1, TOMM6, PSMD3, MAML1, GGPS1, CALM1, ARID4B, ZFP91, YWHAZ, TCTA, SF3B3, RHOA, PSAT1, MIB2,
MED13, EIF3M, COG4, WTAP, TRA2A, SOD2, HOXD11, HES4, TCP1, SNRPG, RPS5, RPL38, NDUFAF3, MRPL18, MDM2, HOXA3, CTCF, BCLAF1, XPOT, PTGR2, PRPF38B, CDK13, YTHDF2, PPA1, LARS1,
GTPBP4, CALM2, WDR77, WDR26, SRPK1, SNX5, SNRPD3, RAD21, MGME1, HOXB9, GUCD1, ATP5PB, RPSA, NUCKS1, MED26, DKC1, DDX42, DDT, CCDC47, UBE3C, UBE2S, TRAPPC4, SETD2, SETD1A, RPS25,
PCBP1, CUL1, CELF1, ZNF207, TUBB4B, SLC7A1, RPS13, NAA25, MIEF1, HERPUD1, UBAP2L, OARD1, NFYA, LTAP1, ANAPC7, ZNF655, ZNF282, SRSF9, NUP205, LSM12, EIF4A3, DYNLL1, DDX56, TNRC6B, PUS1,
PAM16, IARS1, FBXO5, SCAND1, EIF4B, AZIN1, GNAS, RSL1D1, ID2, CPSF6, CEBPB, TLK2, RNF126, RAD23B, DNAJA2, CSNK1D, CNOT1, CHCHD2, PPRC1, OIP5, NUSAP1, MED31, IGF2BP2, DNAJA1, DCAF8,
C17orf100, APTX, TUFM, SH2B1, SF3A2, PLEKHJ1, FNBP4, ATP1B3, VDAC1, UQCRH, SBNO1, PPP4R3B, PKNOX1, LRRC41, GRPEL2, ZNF652, LOC102724594, U2AF1, SINHCAF, BIRC6, SOX4, PPM1D, BRIX1, ARID1A, ZBTB7A,
FASTKD4, POLR3E, LUC7L3, KMT2D, KDELR2, INO80, TKFC, PSMD7, PRRC2C, INTS6, DDB1, CDC25A, CCT5, ATPSCKMT, RPS24, NUP153, NOLC1, NIP7, NAA50, MED1, IPO7, ERF, COG8, TMEM259, SLC25A6,
PPP1CB, PDRG1, NUP42, DDX3X, TMSB4X, RSRP1, RPRD2, NME2, GPANK1, CSNK2B, SALL1, RPP38, RPL22L1, BTG1, AFF4, SIX1, SEPHS2, POLR3H, POLR2J2, PHRF1, GMNN, EDEM1, ATAD3B, ANKLE2, ADGRL1,
UQCR11, NOB1, H2BC17, H2AC17, DDTL, ATF1, SLC39A9, RBM12, OGA, FOXK1, ERH, EIF4H, CPNE1, ANP32A, YPEL5, UBE2R2, SNRPA, SKP1, RND3, PYM1, PDAP1, OGT, MAP2K2, H3C4, H2BC7,
H2AC7, BUD31, UTP14A, POP7, H2AC19, H2AC18, DNAJC11, CREBZF, CAD, PRMT2IP, SCAF4, PGAM5, GADD45A, CAND1, ZNF787, ZNF367, XPO6, UPF1, RHOT2, PSMD6, MRPS30, GARS1, CSNK1G2, CDK16, REEP3,
RBM4, PGK1, PCNX4, MRPL23, MEPCE, JMJD1C, DYRK1A, AGAP3, TIMM50, TFRC, SAE1, EPC1, EIF3E, ATP6V1G1, ARPP19, ANAPC11, ALYREF, USP19, SPC24, SEC14L1, RPL28, RFC3, RAC1, PGRMC1, MTHFD2,
DOT1L, CCNB1IP1, ASF1A, TSPYL1, TOP1, SHB, PTP4A2, DSE, RNF168, MRPS16, H2BC21, H2AC21, H2AC20, GSPT1, TEX10, STRN3, NUP155, MYB, FBXO11, ATP2A2, AP4S1, UBE2B, TOMM40, SFXN1, SLC33A2,
HSF2, GTF2I, CDKL3, BAZ1B, UBE2D2, STK11, LTV1, KDELR1, IREB2, HCFC1, CSDE1, CACYBP, ARID1B, ZNF639, TIMM23, MTRF1L, JPT1, IMPACT, ID3, DYNC1H1, COX7C, BTG3, ATP5MC3, ZNF24, UBE2Z,
TXN, TRIM52, STIP1, SRSF5, SLIRP, RPP14, RBM15, PTGES2, HTD2, HDGFL2, DHTKD1, CALR, ALKBH1, ZRANB2, WAC, TRMU, SPRTN, SNRPD2, SLITRK5, SKA2, RAB7A, QPCTL, MYC, FAU, EXOC8,
AGO2, AEN, ZFAND5, TLE3, RAN, RAB5IF, KIF1B, INCENP, FAM120C, ERBIN, ARK2N, ZBTB11, SRRM1, SLTM, RBM5, RAB24, PRELID1, PHF12, NME1-NME2, NME1, NDUFV3, LAP3, IFRD2, EIF4EBP1, EIF2S3,
TIMMDC1, SMARCD2, RAB5A, PSMA3, NAP1L4, JUND, IMP3, EFHB, DENR, DACH1, THAP9, TENT2, SEC31A, PRR12, NR2F2, LUC7L2, KMT2A, FMC1-LUC7L2, FMC1, DUS3L, COMT, CDK4, SDHAF2, RPL14, NCAPG,
MID1, EIF3A, E2F4, CPSF7, ZNF791, ZNF490, IMPDH2, GORASP2, EEF1G, CDC37, CCNL2, UNK, TRAP1, SRRT, S100A13, RNASEK, PCIF1, IST1, DNMT1, CHTOP, CHD1, YARS1, S100PBP, PPP2CA, MACROH2A1,
HEXIM2, H4C5, EXOSC2, DDIT3, TCF7L2, STX16, SLC25A11, RNF167, RHEB, PPP3R1, NRARP, NME3, MRPS34, H2BC12L, FDPS, EME2, ATIC, TLE1, POFUT1, PLAGL2, PHIP, PARP8, ICMT, CHERP, CCDC59,
C10orf143, ZNF687, TMEM222, PHF10, PABPN1, NMD3, KLHDC2, HTT, HSPE1-MOB4, HSPE1, APOLD1, ADRM1, ACLY, SRF, NIFK, SLC71A1, GLRX5, ELP5, CTDNEP1, USP9X, RAD23A, PDIA6, NOL11, MED20, IGF2BP3,
CSTF3, CNOT3, BYSL, ZKSCAN1, RAD54L, PPP5D1P, PCNA, NLE1, NIPBL, MYLIP, MTHFD1, KMT2C, KHDRBS1, H3C2, FAM117B, COX8A, CALM3, ARL8B, AKIRIN1, TMX2, SMARCB1, RRP36, RPS20, POLR2F, MED19,
MAGED1, FASN, EPHA7, ELF2, ELAVL1, COX7B, CDK12, CDC27, C22orf23, ADAMTS1, UQCRFS1, TCF12, SSU72, SRSF11, RIC8A, RAB1B, PDCD11, PAPOLA, OCIAD1, LDLR, HOXA5, H2BC12, H2AC12, FAR1, DRG1,
COPS3, CDC42, BET1L, ATP5MK, ASNSD1, ASDURF, UNC119B, TRIP6, TAPT1, SERF2, SARS1, PPP4C, POM121, PES1, PBLD, LIN28B, IRAK1, HNRNPH3, H4C11, CLK2, CDV3, CDK1, ALDOA, SURF4, SLBP,
SAP130, PRDX1, PKM, MED17, MBNL1, CHMP5, BAG1, ZCCHC8, UBB, TOMM7, TFG, WHR1, SMG5, PITX1, IP6K2, GMEB2, DXO, ARF4, ZNF589, USP39, TLE4, SLC19A1, PIP5K1A, PCNP, NUDT1,
NSD3, NOL9, NDUFC1, NAA15, MRPL17, MRM2, MAP4, ESCO1, UBE2I, TUBA1C, SLC20A1, SKI, RNF4, PNRC1, LOC102724560, CBS, WDR27, TMEM127, SRM, RPN2, PSPC1, MROH8, MARS1, HNRNPF, ELOA

Factor: MLLT6 (MLLT6, PHD finger containing)
